Organism: Escherichia coli K-12
Source: Gene Ontology annotations
Aspect: molecular function
Evidence codes: IBA biological aspect of ancestor; IDA direct assay; IEA electronic annotation

Genes annotated directly (1):
- menA: enables, IDA PMID:9573170; IEA; IBA

GO term: 1,4-dihydroxy-2-naphthoate polyprenyltransferase activity
Catalysis of the reaction: 1,4-dihydroxy-2-naphthoate + an all-trans-polyprenyl diphosphate + H+ = a 2-demethylmenaquinol + CO2 + diphosphate.
Identifier: GO:0046428
Synonyms: 1,4-dihydroxy-2-naphtoate prenyltransferase activity
Parent terms: is a prenyltransferase activity
